Organism: Homo sapiens
Source: Harmonizome dataset NURSA Protein Complexes
Set type: protein complex
Association: protein-protein complex associations by identification of protein in complex recovered using IP-MS
Measurement: protein complex by immuno-precipitation followed by mass spectrometry

Genes (110):
TK1 NRF1 WRNIP1 KHDRBS1 EEF1G RPLP0 ASH2L RGS22 DAZAP2 GEMIN4 TUBA1C GTF2E1 SF3A1 SART1 RPSA PAXIP1 SNRPN UBA52 HSPA5 RPL11 HSD17B4 RIF1 KATNB1 CLTC UBXN7
LMO7 NCOR1 DCD NONO SCARB1 PCBP2 TFG SNRPG PAGR1 PRPF6 RPS14 GTF2I SNRPE DCTN2 PRPF3 NELFCD RBBP5 TUBB2A NUCLEOLIN PRMT5 EEF1A1 DDB1 HOXB3 BDP1 FLNA
RPL13 SNRPD3 KDM6A HSPA8 IQGAP1 HSPB1 KMT2C SNRPD2 BAIAP2L1 TUBA3E PHF14 TUBB6 HSPA2 TRAPPC3 TPR LMNA TOP2A SF3A3 ZNF609 HSPA1B CLTCL1 RPS7 ACTG1 TRIM21 DNAH14
BAIAP3 SF3B3 SF3B1 PRPF8 DCTN1 EPRS1 NADSYN1 LSM2 NCOA6 SHKBP1 GCN1 TUBB4B ANXA2 HCFC1 DDX46 ACTG2 NOX3 MATR3 CDC16 TUBB EEF1A2 EIF5AL1 WDR5 TXN GEMIN5
SF3B2 HSPA6 PSD3 HSP90AA1 CDC23 TMEM230 BRWD1 SF3B6 NFAT5 UTY

Set: BL1113 (CENPH)
